mmu-miR-467f
Mus musculus, DIANA-TarBase v9

Targets supported by HITS-CLIP (226):
Hsph1 Sbno1 Lipg Trim44 Slc37a3 Rlf Helz Fzr1 Slc72a1 Pum1 Prdm1 Tmem170b Morc3 Npat Mmp11 Akna Ski Ddx6 Hmgxb4 Usf2 Ago3 Ddit4 Ehmt1 Zc3h7a Casz1
Phip Yipf5 Plk4 Cdk12 Rnf38 Tbl1xr1 Rap1a Rap2c Iffo2 Foxn2 Egr2 Slc25a46 Cit Synj1 Cdc73 Zc3h12d Dusp6 Kdm5b Tnfrsf9 Anp32e Hsp90ab1 Phf12 Xiap Zmynd8 Ikzf4
Map2k1 Akap9 Aftph Usp9x Trappc10 Zfp871 Smad6 Papola Csnk1g3 Syncrip Cab39 Pgm2l1 Paip1 Spg11 Tshz1 Sptbn1 Drg2 Slc38a2 Trps1 Fli1 Ash1l Ppp1cb Rras2 Mau2 Daam1
Atxn7l3b Fgf1 Senp7 Zfp60 Notch2 E2f3 Ireb2 Brd1 Cul3 Mef2c Luc7l3 Selenot Zbtb34 Ube2b Msl1 Med13 Fus Yes1 Zbtb41 Ppm1k Spred1 Cdk1 Plscr1 Ube2e3 Tgfbr1
Gatad2b Paxbp1 Pxk Specc1l Mpeg1 Jade2 Foxo3 Adamtsl3 Ranbp6 Zfp280d Jmjd1c Nfat5 Slc12a2 Rab14 Glg1 Nufip2 Hs3st1 Pura Rps6ka3 Eml4 Cnot2 Id2 Pitpnb Slc25a51 Orc5
Gsap Nsd1 Nfix Creb1 Fryl Uba2 H1f0 Cldn1 Zfp689 Pip4p1 Pikfyve Rere Tmed7 Dnaja2 Ssh1 Plekha3 Zbtb11 Cdc40 Rsbn1l Fam199x Supt16 Mef2a Vegfa Tusc2 Rnf44
Mapk6 Tbc1d22b Jund Zfp532 Cdk8 Osbpl8 Ptbp3 Slc7a2 Mrgbp Rraga Ccna2 Pan3 Csnk2a1 Mtf2 Dlc1 Cdkn1b Phf13 Ndst1 Mbnl2 Mex3d Gapvd1 Sesn3 Pum2 Bbx Msi2
Ppp6r3 Crkl Fbxw7 Clip1 Sh3kbp1 Pten Wbp1l Xpo1 Tet2 Slc39a10 Dcun1d4 Rnf217 Ino80d Mon2 Nptn Ugcg Itsn2 Cwc25 Arf3 Max Luc7l2 Bclaf1 Zbtb7b Smco4 Snx18
Ss18l1 Mast4 Timm10 Ubr3 Alkbh5 Vps26a Csnk1a1 Rprd2 Ppp1r12a Cnep1r1 Bcl11b Nfatc2 Ier3 Strn Nus1 Map3k2 Mmd Stam2 Rc3h1 Asxl2 Bcl9 Rock2 Grb2 Tnrc6b Rbm26
Pias1
